negative regulation of hydrogen peroxide-induced neuron intrinsic apoptotic signaling pathway
Macaca mulatta, Gene Ontology annotations

Any process that stops, prevents or reduces the frequency, rate or extent of a hydrogen peroxide-induced neuron intrinsic apoptotic signaling pathway.

Identifier: GO:1903384
Synonyms: down regulation of H2O2-induced neuron intrinsic apoptotic signaling pathway; down regulation of neuron intrinsic apoptotic signaling pathway in response to H2O2; down regulation of neuron intrinsic apoptotic signaling pathway in response to hydrogen peroxide; down-regulation of H2O2-induced neuron intrinsic apoptotic signaling pathway; down-regulation of neuron intrinsic apoptotic signaling pathway in response to H2O2; down-regulation of neuron intrinsic apoptotic signaling pathway in response to hydrogen peroxide
Parent terms: is a negative regulation of oxidative stress-induced neuron intrinsic apoptotic signaling pathway; is a regulation of hydrogen peroxide-induced neuron intrinsic apoptotic signaling pathway; is a negative regulation of intrinsic apoptotic signaling pathway in response to hydrogen peroxide
Regulates: negatively regulates neuron intrinsic apoptotic signaling pathway in response to hydrogen peroxide
Aspect: biological process
Evidence codes: IEA electronic annotation

Genes annotated directly (3):
- PINK1 (PTEN induced kinase 1): involved in, IEA
- PARK7 (Parkinsonism associated deglycase): involved in, IEA
- AKT1 (AKT serine/threonine kinase 1): involved in, IEA
